GO term: manganese ion transmembrane transporter activity
Species: Saccharomyces cerevisiae S288C
Database: Gene Ontology annotations
Description: Enables the transfer of manganese (Mn) ions from one side of a membrane to the other.
Identifier: GO:0005384
Parent terms: is a transition metal ion transmembrane transporter activity
Child terms with annotated genes: manganese:proton antiporter activity (1); P-type manganese transporter activity (1)
Aspect: molecular function
Evidence codes: IBA biological aspect of ancestor; IDA direct assay; IEA electronic annotation; IMP mutant phenotype

Genes annotated directly (8):
- ATX2 (Mn(2+) transporter ATX2): enables, IMP PMID:8887660; IBA
- CCC1 (Ccc1p): enables, IMP PMID:11390404; IEA
- GDT1 (putative ribosome biosynthesis protein GDT1): enables, IDA PMID:29632074; IBA
- PHO84 (phosphate transporter PHO84): enables, IMP PMID:12923174
- PMR1 (Ca(2+)/Mn(2+)-transporting P-type ATPase PMR1): enables, IEA
- SMF1 (divalent metal ion transporter SMF1): enables, IBA
- SMF2 (divalent metal ion transporter SMF2): enables, IBA
- SMF3 (putative divalent metal ion transporter SMF3): enables, IBA
